microRNA set: negative regulation of endoplasmic reticulum unfolded protein response (GO:1900102)
Species: Mus musculus
Database: miEAA, GO Annotations indirect mature

microRNAs (12):
mmu-miR-129-5p mmu-miR-17-5p mmu-miR-207 mmu-miR-338-5p mmu-miR-34b-5p mmu-miR-381-3p mmu-miR-466f-3p mmu-miR-467f mmu-miR-5101 mmu-miR-539-3p mmu-miR-582-3p mmu-miR-9-5p
